Organism: Xenopus tropicalis
Source: Gene Ontology annotations
Aspect: molecular function
Evidence codes: IBA biological aspect of ancestor; IEA electronic annotation

Genes annotated directly (1):
- nmu: enables, IEA; IBA

GO term: neuromedin U receptor binding
Binding to one or more specific sites on a neuromedin U receptor.
Identifier: GO:0042922
Parent terms: is a neuropeptide receptor binding
